Organism: Mus musculus
Source: Alliance of Genome Resources disease annotations
Evidence codes: IEA electronic annotation

Associated genes (1):
- Pepd (peptidase D): implicated via orthology, IEA based on PEPD (Hsa)

Disease: prolidase deficiency
An amino acid metabolic disorder characterized by massive imidodipeptiduria, chronic and slowly healing ulcerations, recurrent infections, dysmorphic facial features, variable cognitive impairment, splenomegaly, and lack of or reduced prolidase activity that has material basis in homozygous or compound heterozygous mutation in the PEPD gene on chromosome 19q13.11.
Identifier: DOID:0111540
Synonyms: hyperimidodipeptiduria; hyperimidodipeptidurias; imidodipeptidase deficiency; peptidase deficiency; prolidase deficiencies
Parent terms: is a autosomal recessive disease; is a Skin Abnormalities; is a Genetic Skin Diseases; is a Multiple Abnormalities; is a amino acid metabolic disorder
